GAA
Homo sapiens, Enrichr library BioPlex 2017

Set type: proteins that physically interact with the named protein or belong to its complex
Resource: http://bioplex.hms.harvard.edu/

Genes (19):
B3GAT3, B4GALNT3, B4GALT1, B4GALT7, CNTNAP3B, DHFR2, ENTPD7, EXT1, GALNT4, GALNT7, LARGE1, LRRC24, MAN2A2, MANEAL, PAM, POGLUT1, SLC25A6, TMEM132A, TMEM39A
